epithelial cell development
Canis lupus familiaris, Gene Ontology annotations

The process whose specific outcome is the progression of an epithelial cell over time, from its formation to the mature structure. An epithelial cell is a cell usually found in a two-dimensional sheet with a free surface.

Identifier: GO:0002064
Parent terms: is a cell development; part of epithelial cell differentiation
Child terms with annotated genes: endothelial cell development (25); columnar/cuboidal epithelial cell development (2); epithelial cell maturation (2); pancreatic A cell development (1); type B pancreatic cell development (3); keratinocyte development (5); epithelial cell morphogenesis (16); Sertoli cell development (1); lens fiber cell development (5); glomerular mesangial cell development (3); glomerular epithelial cell development (6)
Aspect: biological process
Evidence codes: IEA electronic annotation

Genes annotated directly (1):
- STX2 (syntaxin 2): involved in, IEA

Further genes annotated to more specific terms (63):
- ACTA2 (actin alpha 2, smooth muscle)
- AMOTL2 (angiomotin like 2)
- ATF4 (activating transcription factor 4)
- BFSP1 (beaded filament structural protein 1)
- BMP4 (bone morphogenetic protein 4)
- CCDC88C (coiled-coil domain containing 88C)
- CDH5 (cadherin 5)
- CDK6 (cyclin dependent kinase 6)
- CLDN3 (claudin 3)
- COL18A1 (collagen type XVIII alpha 1 chain)
- DACT2 (dishevelled binding antagonist of beta catenin 2)
- DSP (desmoplakin)
- EPHA2 (EPH receptor A2)
- EXPH5 (exophilin 5)
- EZR (ezrin)
- F11R (F11 receptor)
- F2RL1 (F2R like trypsin receptor 1)
- FOXJ1 (forkhead box J1)
- HPSE (heparanase)
- IFT22 (intraflagellar transport 22)
- IFT27 (intraflagellar transport 27)
- JAG1 (jagged canonical Notch ligand 1)
- KCTD10 (potassium channel tetramerization domain containing 10)
- KDF1 (keratinocyte differentiation factor 1)
- LUZP1 (leucine zipper protein 1)
- MET (MET proto-oncogene, receptor tyrosine kinase)
- MYADM (myeloid associated differentiation marker)
- MYO1E (myosin IE)
- NOTCH1 (notch receptor 1)
- NOTCH2 (notch receptor 2)
- NPHS1 (NPHS1 adhesion molecule, nephrin)
- PAX6 (paired box 6)
- PDGFB (platelet derived growth factor subunit B)
- PDPK1 (3-phosphoinositide dependent protein kinase 1)
- PECAM1 (platelet and endothelial cell adhesion molecule 1)
- PKHD1 (PKHD1 ciliary IPT domain containing fibrocystin/polyductin)
- PLEC (plectin)
- PODXL (podocalyxin like)
- POF1B (POF1B actin binding protein)
- PPP1R16B (protein phosphatase 1 regulatory subunit 16B)
- PROX1 (prospero homeobox 1)
- RAB13 (RAB13, member RAS oncogene family)
- RAB25 (RAB25, member RAS oncogene family)
- RAP1A (RAP1A, member of RAS oncogene family)
- RAP2C (RAP2C, member of RAS oncogene family)
- RAPGEF2 (Rap guanine nucleotide exchange factor 2)
- RAPGEF3 (Rap guanine nucleotide exchange factor 3)
- RDX (radixin)
- RILPL2 (Rab interacting lysosomal protein like 2)
- ROBO4 (roundabout guidance receptor 4)
- ROS1 (ROS proto-oncogene 1, receptor tyrosine kinase)
- SIPA1L3 (signal induced proliferation associated 1 like 3)
- SIX3 (SIX homeobox 3)
- SOX18 (SRY-box transcription factor 18)
- SPINT2 (serine peptidase inhibitor, Kunitz type 2)
- STC1 (stanniocalcin 1)
- TJP1 (tight junction protein 1)
- TJP2 (tight junction protein 2)
- TJP3 (tight junction protein 3)
- TMEM79 (transmembrane protein 79)
- TMOD1 (tropomodulin 1)
- VSIG1 (V-set and immunoglobulin domain containing 1)
- YAP1 (Yes1 associated transcriptional regulator)
